# regulation of feeding behavior

Organism: Danio rerio
Source: Gene Ontology annotations
Aspect: biological process
Evidence codes: IBA biological aspect of ancestor; IMP mutant phenotype

Any process that modulates the rate, frequency or extent of the behavior associated with the intake of food.

Genes annotated directly (2):
- mc4r (melanocortin 4 receptor): involved in, IBA
- scd (stearoyl-CoA desaturase (delta-9-desaturase)): acts upstream of or within, IMP PMID:37068693

Further genes annotated to more specific terms (6):
- agrp (agouti related neuropeptide)
- cfap20 (cilia and flagella associated protein 20)
- ins (preproinsulin)
- npy (neuropeptide Y)
- nwk (neuropeptide WK)
- spx (spexin hormone)

Identifier: GO:0060259
Synonyms: regulation of feeding behaviour
Parent terms: is a regulation of behavior
Regulates: regulates feeding behavior
Child terms with annotated genes: regulation of eating behavior (2); negative regulation of feeding behavior (3); positive regulation of feeding behavior (3)
